Transcription factor: FOXN2 (forkhead box N2)
Species: Homo sapiens
Database: ChEA3 tissue library, retina
Content: genes co-expressed with the factor in samples of this tissue

Co-expressed genes (300):
SP3, CHD1, SUV39H2, RIF1, MTF2, NCBP1, NFXL1, PHF14, CCDC138, CEP83, ARL5B, WRN, GCFC2, ZNF852, LCOR, TAF1A, TPR, KIAA1586, ZNF670, TGFBR1, PDS5A, PKN2, CAPRIN1, CCNJ, ZNF107,
INTS7, N4BP2, NSUN6, GPATCH2, SLC38A9, ZFP69, PHF20L1, AC092835.2, PRPF40A, GTF2H2C, BMS1P2, SPAST, ITGB3BP, FANCC, DHX15, ENAH, KLHL23, SASS6, NDUFAF7, PMS1, LCORL, TAS2R64P, CNTLN, NVL, RBBP4,
ZNF184, CPSF6, RP11-488L18.4, TRIM33, AC092881.1, ZNF35, DNA2, PELI1, NAA16, TAS2R20, RNF2, PDS5B, POLR2D, DCAF16, PTBP2, EBLN2, NUP153, ELOCP19, ZNF678, DCLRE1C, TAS2R19, TOPBP1, RC3H2, RIMKLBP2, BRCA2,
SPDYA, SACS, TAS2R15P, SINHCAF, PANK3, PBRM1, AC007256.5, NUP160, TMPO, CEP97, LRP6, YTHDC2, EXOSC3, SMARCAD1, ZSCAN23, TAS2R14, RBM12B, GUF1, CDH12P2, SKIL, THUMPD2, CCNT2, TAS2R31, ZMYM2, ZNF669,
CCT6A2P, XRCC5, TAS2R10, NUP43, ZNF141, PAQR3, TCERG1, PTCD3, CAND1, ZNF451, ZNF732, SKIC3, CENPP, AC159540.14, SREK1, CEP57L1, FAM117B, ACVR2B, ZBTB10, SMARCC1, ZNF138, U2SURP, MPHOSPH9, EML4, CRYZP1,
CLDN20, NUDT19P4, TAS2R18P, RP11-30L15.4, PRIM1, ZNF485, BCL11A, SPRTN, GTF3C4, TAS2R13, PHOSPHO2, NUFIP1, ADGRA3, SRSF12, ALG10, MFN1, ANGPTL3, TBL1XR1, NIPBL, KDM5A, RP11-1264N5.1, GSTCD, PRORSD1P, TFAM, RP11-568G11.4,
HAUS3, NUP35, PAPOLG, MED23, DEUP1, RP11-573M3.3, PGAP1, UBR5, MASP2, FAM217A, TAF5, LBR, MTRF1, WDR33, BAZ1A, IFT56, DHX57, BARD1, TAF2, FIGNL1, RP11-1023L17.1, RP5-966M1.7, DNAJC24, BDP1, TAS2R30,
PPP4R2, PHIP, CAVIN4, HNRNPU, TAS2R46, FUT4, RP11-263K4.1, RP11-210N13.1, DCP2, KIF15, NUDT13, MRE11, RP11-144O23.8, TPP2, DHX9, TATDN2P2, SET, CEP85L, CEP78, POLE2, ANKRD18EP, INTS8, HELLS, ATM, LRRC40,
BICD1, QSER1, EDRF1, AC073052.1, RGS17, ZSCAN12P1, RFX3, CTD-2010I16.1, MDN1, SRSF10, BPHL, TAS2R12P, ZC3H12C, SMARCA5, RP11-576C12.1, MTBP, TAS2R50, H2BC8, SIKE1, GPHRB, CEPT1, XPO5, KRIT1, ANKRD50, ZNF718,
EMC3-AS1, TMEM170B, RP3-382I10.7, RP3-509L4.3, WDR75, CREB1, FANCM, RNF138P1, SLC10A7, MTX3, RP4-814D15.1, KRR1P1, BTG1P1, SPICE1, ZMYM1, H2AC16, ZC3HAV1L, EIF3EP1, LARP1B, PDE7A, RP11-491H9.4, KNTC1, CDKAL1, AC006042.8, EZH2,
AF131215.1, TEX15, XPO1, RAB39A, RP5-916O11.3, SNAPC3, SLC35E2A, SEPSECS, CEP170, RNF214, FBXO5, SLCO5A1, SYNCRIP, CDCA4P1, SAAL1, SRP72P2, FABP7P1, E2F5, HAUS6, RP11-673D15.7, PVRIG, ANAPC1, HLTF, CCT6A3P, RP11-723O4.6,
WDR27, GPHRA, TMEM181, RP11-484D2.3, KIAA1958, TENT2, H2BC3, AC069282.6, LRRC70, BLOC1S5, TAFA2, ZSCAN12, CCNE2, RP11-532F6.2, NUP205, RP11-114M5.1, DHX36, BEND4, RP11-351O1.4, KDM1A, AP004290.1, MTCL3, TRA2B, GUCY1A2, CCDC15
